protein targeting
Saccharomyces cerevisiae S288C, Gene Ontology annotations

The process of targeting specific proteins to particular regions of the cell, typically membrane-bounded subcellular organelles. Usually requires an organelle specific protein sequence motif.

Identifier: GO:0006605
Parent terms: is a establishment of protein localization
Child terms with annotated genes: protein targeting to membrane (67); protein targeting to vacuole (107); protein targeting to peroxisome (1); protein targeting to ER (43); protein targeting to Golgi apparatus (1)
Aspect: biological process
Evidence codes: IEA electronic annotation; IMP mutant phenotype

Genes annotated directly (2):
- PSG1 (Psg1p): involved in, IMP (has input PMA1) PMID:28727280
- SSS1 (translocon subunit SSS1): involved in, IEA

Further genes annotated to more specific terms (172):
AKR1, APE1, APL5, APL6, APM3, APS3, ARL1, ARP2, AST1, AST2, ATG1, ATG10, ATG11, ATG12, ATG13, ATG14, ATG16, ATG18, ATG2, ATG20, ATG21, ATG23, ATG27, ATG3, ATG34,
ATG4, ATG41, ATG5, ATG7, ATG8, ATG9, BET2, BET3, BET4, BOR1, BSD2, BTT1, CCZ1, COG1, COG2, COG3, COG4, COG5, COG6, COG7, COG8, CRD1, DID2, ECM9, EGD1,
EGD2, ERF2, FRT1, FRT2, GET3, GET4, HFL1, HOI1, HRI1, HSE1, HSP104, ICE2, IMH1, KAP95, KAR2, LHS1, LOA1, MDY2, MMS2, MON1, MON2, MRS6, MSP1, MVB12, MVP1,
PEP1, PEP12, PEP4, PEX3, PFA3, PFA4, PFA5, RAS2, ROY1, SBH1, SBH2, SCR1, SEC11, SEC61, SEC62, SEC63, SEC65, SEC66, SEC72, SGT2, SHR5, SIL1, SND3, SNF8, SNX4,
SPC1, SPC2, SPC3, SPL2, SRN2, SRP1, SRP101, SRP102, SRP14, SRP21, SRP54, SRP68, SRP72, SSA1, SSA2, SSA3, SSA4, SSH1, STE24, STP22, SWF1, TLG2, TRS130, TRS85, UBC13,
VAC8, VAM7, VID24, VMA3, VPS1, VPS13, VPS15, VPS16, VPS21, VPS25, VPS27, VPS28, VPS3, VPS30, VPS33, VPS36, VPS41, VPS45, VPS51, VPS52, VPS53, VPS54, VPS61, VPS62, VPS63,
VPS64, VPS65, VPS68, VPS69, VPS70, VPS71, VPS73, VPS8, VPS9, VTH1, VTH2, WSC4, YBR137W, YDJ1, YNR065C, YNR066C, YPP1, YPT1, YPT52, YPT53, YPT6, YPT7
